# developmental and epileptic encephalopathy 113

Organism: Homo sapiens
Source: Rat Genome Database disease ontology annotations
Evidence codes: IAGP association of genotype and phenotype

A developmental and epileptic encephalopathy that is characterized by severe early-onset recurrent epilepsy, which is worsened by treatment with levetiracetam and that has material basis in homozygous mutation in the SV2A gene on chromosome 1q21.

Genes annotated directly (1):
- SV2A (synaptic vesicle glycoprotein 2A): IAGP from ClinVar; IAGP from OMIM; IAGP from ClinVar PMID:25741868; 1 more

Identifier: DOID:0051085
Synonyms: DEE113
Parent terms: is a autosomal recessive disease; is a developmental and epileptic encephalopathy
